GO term: positive regulation of mitotic sister chromatid separation
Species: Schizosaccharomyces pombe
Database: Gene Ontology annotations
Description: Any process that activates or increases the frequency, rate or extent of mitotic sister chromatid separation.
Identifier: GO:1901970
Synonyms: activation of mitotic sister chromatid resolution; activation of sister chromatid separation during mitosis; positive regulation of mitotic sister chromatid resolution; positive regulation of sister chromatid separation during mitosis; up regulation of mitotic sister chromatid resolution; up regulation of mitotic sister chromatid separation
Parent terms: is a regulation of mitotic sister chromatid separation; is a positive regulation of chromosome separation
Regulates: positively regulates mitotic sister chromatid separation
Child terms with annotated genes: positive regulation of mitotic metaphase/anaphase transition (19); positive regulation of mitotic sister chromatid arm separation (1)
Aspect: biological process
Evidence codes: IC inferred by curator; IMP mutant phenotype

Genes annotated directly (4):
- sds22 (serine/threonine protein phosphatase PP1 regulatory subunit Sds22): involved in, IMP PMID:1846086
- cut9 (anaphase-promoting complex TPR lobe subcomplex subunit Cut9/Apc6): involved in, IMP PMID:7798319; IMP PMID:8632802
- cut23 (anaphase-promoting complex TPR lobe subcomplex subunit Apc8): involved in, IMP PMID:10526233
- apc11 (anaphase-promoting complex ubiquitin -protein ligase E3 subunit Apc11): involved in, IC PMID:12477395

Further genes annotated to more specific terms (16):
- ubc11 (ubiquitin-conjugating enzyme E2-C Ubc11)
- dnt1 (nucleolar protein Dnt1)
- klp5 (kinesin-8 family plus-end directed microtubule motor Klp5)
- plo1 (Polo kinase Plo1)
- par1 (serine/threonine protein phosphatase PP2A regulatory subunit B-56 Par1)
- dis2 (type 1 serine/threonine-protein phosphatase catalytic subunit Dis2)
- klp6 (kinesin-8 family plus-end directed microtubule motor Klp6)
- cek1 (serine/threonine protein kinase Cek1)
- sds23 (protein sds23)
- ark1 (aurora kinase)
- apc5 (anaphase-promoting complex platform subcomplex scaffold TPR subunit Apc5)
- bub3 (mitotic spindle checkpoint WD repeat protein Bub3)
- spc7 (outer kinetochore KNL network protein, KNL-1 family member, blinkin, Spc7)
- ubc4 (ubiquitin-conjugating enzyme Ubc4)
- cdc2 (cyclin-dependent protein kinase Cdk1/Cdc2)
- par2 (serine/threonine protein phosphatase PP2A regulatory subunit B-56 Par2)
